Organism: Drosophila melanogaster
Source: FlyEnrichr library GO Biological Process GeneRIF
Set type: genes linked to the term through PubMed papers that mention both

Genes (18):
aPKC, ATP7, baz, bnl, cno, dsh, Exo84, for, fra, l(2)gl, par-1, Pkg21D, Rab11, Rap1, Sec5, Sec6, shg, trpl

Gene set: protein localization to basolateral plasma membrane (GO:1903361)
